GO term: mating projection tip cell wall disassembly
Species: Candida dubliniensis CD36
Database: Gene Ontology annotations
Description: Any fungal-type cell wall disassembly that is involved in conjugation with cellular fusion, where the cell wall is locally disassembled to enable conjugation with cellular fusion.
Identifier: GO:1904541
Synonyms: fungal-type cell wall disassembly involved in conjugation with cellular fusion
Parent terms: is a fungal-type cell wall disassembly; part of conjugation with cellular fusion
Aspect: biological process
Evidence codes: IEA electronic annotation

Genes annotated directly: acts upstream of or within, IEA (4):
XOG1, ENG1, ACF2, CD36_13040
